Organism: Homo sapiens
Source: ChEA3 tissue library, skin
Content: genes co-expressed with the factor in samples of this tissue

Co-expressed genes (300):
AC011290.5, MTCO1P11, CYP4A22, RP11-815I9.5, FRMD8P1, MTCO1P27, HMGB1P19, SNRPGP9, AC004920.2, PATE3, OTULIN, PSMD10P1, CTC-398G3.1, RP11-640N20.1, KHDC1P1, NOC3L, RP11-332O19.2, RP1-28C20.1, SNRPCP5, HYAL3, KRT18P31, RPS12P5, TAS2R13, CYP27C1, RPL12P20,
ZNF286B, ZNF839P1, LY6G5B, KANSL2, HIGD1AP1, AC005776.1, ZNF641, IP6K2, OR52B5P, PRDM10, LRRC74BNL, RP1-95L4.2, CAPN11, RP3-520B18.1, HHIPL2, ZNF33A, SALL1, AP000347.4, USP15, TRIM13, GLRXP1, RP11-390F4.2, CH17-39B16.1, FUT1, CTC-534B23.1,
WRAP73, RP11-158L12.2, GYG2P1, NEURL1, PYY2, CTAGE8, COA1, NARS1P2, RP11-1023L17.1, PGAM1P6, AF013593.1, RP11-834C11.7, CDC42P1, RP11-290L1.4, MAP2K4, GLS2, CH17-262O2.2, ZNF195, CDH15, MYL7, STARD4, ZNF791, RP11-132G19.3, ZMYM6, SRGAP3,
LAMTOR3, RP11-147I3.1, EEF1A1P3, FLRT3, B3GALT2, TVP23BP1, COX4I1P1, TSPAN31, ZNF329, AIMP2, SRIP2, RP11-108M11.3, BANF1P4, PHF20L1, RP11-333E13.2, RP11-397P13.6, RP11-458F8.1, AC011295.1, RP11-1174L13.2, AGAP4, CTD-2503O16.1, GUSBP2, RP1-290F12.3, HMGB1P13, BMS1P19,
DMAC2L, CCNT2, RSRC2, SCO1, CTB-134H23.2, RSRP1, IGLL1, AC021876.4, PISD, TDRP, M1AP, ZNF507, SQLE, ZNF253, KNOP1, THAP3, MARK3, KB-1205A7.1, ATXN2, RP11-232D9.1, SYNE4, BP-2168N6.1, NSUN4, JMJD1C, AC109829.2,
AC008810.1, AL135745.1, RBBP6, PTPRK, AL365202.1, TBC1D3H, GSTO2, AF131215.1, LMO7DN, ZNF812P, IGSF6, AAK1, ZNF544, NAGK, COL4A5, ZNF813, NPRL2, NDUFA5P11, ZNF814, SLC4A8, TIGD7, MAPK6P2, AKR1B1P4, PCDHAC1, AGBL2,
CCNYL2, HMGA2, MASP2, PARS2, RP11-1085N6.1, POM121L7P, TBC1D3G, INPP5D, EIF2B4, ZNF317, IL1RAP, MAT2A, ZNF532, VSNL1, MGST2, CAV2, FAM222B, KIAA0040, ZNF250, ZFP92, OR8S1, TRIML2, ARHGAP8, CCR10, KIAA1143,
CCNB1IP1, NANOS1, RP11-745A24.1, RP11-351I21.6, AC079807.3, CGGBP1, TASL, GPR87, MED11, IMPG1, TLE4, MED17, WDR73, TM7SF3, RP11-108B14.1, AC066615.1, TXLNG, PRKX, RPS23P5, RP11-1060J15.5, ZNF417, ZNF962P, RP11-365D23.4, SMNDC1, CTD-2347I17.1,
RP11-359E7.3, GPR135, SENP2, LMNTD1, CR2, RPS12P27, UTP20, HINFP, METTL8, DEPDC7, KCNE2, TPD52L1, TRAF6, LLPH, ZNF860, SPRY4, POLR1D, CHD2, LEMD3, AC006116.20, RP11-1415C14.3, L3MBTL1, GSTM4, THUMPD3, ZNF549,
FAM217B, RP11-767N6.2, PTCD1, RP11-835E18.4, F11R, PPP2R1B, RP11-167N24.3, KDM5B, ZNF439, EMG1, C12orf43, MT-CO2, ZNF669, AFG1L, LIMK2, FBXO10, MCFD2P1, ESRP1, CORO2A, KRT18P57, FAM227A, LUZP1, UBXN7, SPRY3, OR7M1P,
ZBED5, MOB3B, RP11-638I8.1, RP11-485M7.1, DPPA2, ZNF788P, TLCD5, ZNF587, EFNA4, AC140076.1, MTCO2P27, NLRP3P1, RP11-812I20.2, ZNF562, C1orf174, RP11-295P22.4, RP11-631M6.3, FGD6, MTO1, RP11-193H5.7, YAE1, ZNF714, SLC25A21, ORC6, RPS3AP44,
ZNF789, S100Z, DDX52, RBM48, ZBTB5, FAM169A, RP11-82O19.2, C2orf15, GPATCH8, GPATCH2L, RP11-286N22.8, ATCAY, UTP14A, MTND2P9, CD46, SLC4A7, SACM1L, TLR5, CAMSAP1, AC004813.1, AC017078.1, TIPARP, ALDH1L1, TES, RSL24D1P1

Transcription factor: ZNF561 (zinc finger protein 561)
